Organism: Mus musculus
Source: Gene Ontology annotations
Aspect: cellular component
Evidence codes: IDA direct assay; IEA electronic annotation; IMP mutant phenotype; ISO sequence orthology; ISS sequence or structural similarity

Genes annotated directly (11):
- Bloc1s6 (biogenesis of lysosomal organelles complex-1, subunit 6, pallidin): is active in, IDA PMID:16760431; IMP PMID:16760431
- Snapin (SNAP-associated protein): is active in, IDA PMID:16760431
- Bloc1s5 (biogenesis of lysosomal organelles complex-1, subunit 5, muted): is active in, IDA PMID:16760431
- Defb1 (defensin beta 1): located in, ISS; ISO
- Ap3b1 (adaptor-related protein complex 3, beta 1 subunit): is active in, IDA PMID:16760431; IMP PMID:16760431
- Defb34 (defensin beta 34): located in, ISO
- Dtnbp1 (dystrobrevin binding protein 1): is active in, IDA PMID:16760431
- Slc30a3 (solute carrier family 30 (zinc transporter), member 3): is active in, IDA PMID:16760431 | located in, IEA; ISO
- Syt4 (synaptotagmin IV): located in, IDA (part of pituitary gland; part of neuron projection terminus) PMID:19136969
- Defb15 (defensin beta 15): located in, ISO
- Ap3d1 (adaptor-related protein complex 3, delta 1 subunit): is active in, IDA PMID:16760431; IMP PMID:16760431

Further genes annotated to more specific terms (1):
Ppfia3

GO term: microvesicle
An extracellular vesicle released from the plasma membrane and ranging in size from about 100 nm to 1000 nm.
Identifier: GO:1990742
Synonyms: ectosome; extracellular microvesicle
Parent terms: is a extracellular vesicle
Child terms with annotated genes: epididymosome (1)
